urinary system benign neoplasm
Homo sapiens, Harmonizome dataset DISEASES Text-mining Gene-Disease Association Evidence Scores

An organ system benign neoplasm that is located_in the kidneys, ureteres, bladder or urethra. (Human Disease Ontology, DOID_731)

Set type: disease
Association: gene-disease associations from automated text-mining of biomedical literature
Measurement: association by text-mining

Genes (215):
KRT7, TSC2, AMACR, CDH16, S100A1, ROS1, PAX2, FLCN, PAX8, B3GAT1, WT1, CLDN8, PRCC, DICER1, MTOR, TSC1, TFE3, CACNG7, ZNF135, UPK3A, SYNGR3, KANK1, PVALB, KRT20, FGFR3,
MAF, DLG2, PGR, SRMS, NCAM1, RHEB, FXYD2, MLANA, KIT, TP53, RPS6KB1, PLAAT3, RNF115, AQP6, CD82, CLDN7, PIN4, BAG2, KLK3, ZNF77, ANKRD2, LARGE2, MIB1, ESR1, PAAF1,
RHCG, SS18, ACP3, NFYA, KITLG, KRT5, CILK1, PTGES2, TAS1R1, BNIP3L, SPART, LATS1, ENO2, SLC49A4, CRNN, ABL2, FH, KRT8, SHD, KRT19, CDH1, EGLN2, DFFB, OGG1, SIGLEC10,
NPHP4, EN2, LMAN1, CAV1, MUC1, CD34, OR2AG1, NKX6-2, SDHB, BRAF, LYZ, CHST14, FGF3, FXYD1, ACOT13, CTSH, MAP3K20, VEGFD, CD63, PTK7, FUT4, SLC3A2, SYP, TFEB, MYOG,
CALB1, GZMM, PDGFRB, HCK, CA9, GATA3, ENPEP, MATK, CA2, DAXX, DEFB1, LAP3, FOLH1, WIPF2, NKX2-1, CCND1, PROX1, CALB2, MSH6, CD2AP, CDH2, GP5, MRPS7, XIAP, CALD1,
S100P, CASP2, RICTOR, IFNA21, CDKN1B, IFNA17, PTGES, APAF1, PXN, MSH2, BIRC5, CD24, MYOD1, GART, MLH1, TAP1, GNRH1, FLNA, PCNA, VIM, RAC3, SLC2A1, MMP9, RAC1, H3-7,
MEN1, ZMPSTE24, MET, PITX1, FBP1, NCOA1, PGM1, PKM, NR5A1, PDGFRA, TFAM, CNR1, PGRMC1, ERBB3, SDF4, NUMBL, GRP, FSCN1, TYR, RNASEH2A, HAVCR1, YY1, CD68, RHCE, CHGA,
LYVE1, H3-3A, H3-3B, VHL, HBA1, WNT5A, FLI1, NF1, F8, HBA2, AR, MAGEA3, CDX2, DDC, SCN10A, IGF2, SLC26A4, GSTA3, IFNA2, GSTA2, GSTA4, GSTA1, CASP9, RHD, JAK3,
PMEL, ACE2, AQP2, MME, CSF1R, FYN, LCK, MB, CTSK, EPOR, DDIT3, ALK, PKD1, ERBB4, MMP12
